Transcription factor: PPARA (peroxisome proliferator activated receptor alpha)
Species: Homo sapiens
Database: ChEA3 tissue library, heart
Content: genes co-expressed with the factor in samples of this tissue

Co-expressed genes (300):
PPARGC1B, PDZD2, NR3C2, SAMD4A, NHLRC2, USP13, SGCD, THSD4, ASB11, INSR, VWA8, NFIA, FRY, DUSP3, MTUS1, AKAP6, VPS13D, ZNF106, NDUFS1, LONRF2, PLCL1, SCN5A, MITF, TNS1, GPR155,
KBTBD12, ANK2, SORBS1, ABLIM1, PRKAA2, SVIL, CIPC, NNT, NCOA1, TBC1D4, UBR3, MLIP, TCP11L2, ACACB, SFMBT2, SATB1, PLD1, FITM2, FBXO40, CLIC5, TACC2, PTPRM, ARMC2, TARS3, CCSER2,
CH17-472G23.4, PPP2R3A, KANK1, PGR, KIAA0232, NIBAN1, ZYG11B, MYLK3, PPM1K, AR, AKAP19, ZNF41, NCOA2, DNAAF9, AC013461.1, PTGR3, SMARCA2, CLCN4, APOOL, SFMBT1, ABCC9, TMX4, USP46, ATP1A2, RNF180,
SLC1A3, ADAM1B, WNK1, FILIP1, KLHL31, OSBPL1A, PCNX1, PAIP2B, GPR157, KIF1B, FBXL17, RNF150, RRAGD, GPD1L, TRAK1, PPFIBP1, SLC41A1, ARHGEF6, PDE1C, PCBD2, SAR1B, RBFOX1, LDLRAD4, DGKG, KPNA4,
SRL, FEM1C, NCAM1, VLDLR, TBC1D8, MYOM1, KCND3, TRMT9B, PHACTR1, ZZEF1, RASAL2, ST3GAL1, AKAP1, PCDHGA2, PIP5K1B, THRB, NPY6RP, AMD1P3, CACNA1C, PDE3A, PRKN, TENM2, CPEB3, OPA1, LYRM7,
MAP4, WWP1, IGSF9B, DPP8, LNPEP, EXOC6B, ZBTB25, SLC16A7, AK3P3, TRAK2, N4BP2L2, TMEM67, FBXO3, KATNAL1, SOS2, PCYT1A, EPM2A, DMD, MYO18B, ASH1L, AAK1, ZNF680, OLFML2A, ATP8A1, ACSS3,
C1orf21, BCO2, HIPK2, CASQ2, CMYA5, PDZRN3, FBXW7, MFN2, MSI2, PPARGC1A, PFKM, DLAT, PPP2R5C, NLRC3, MGAT5, PRXL2C, RDH13, ADPRHL1, MPP7, PTGR2, PIK3R1, GAS7, FGD4, GARNL3, ZC3H12C,
SETDB2, APPL1, ASB18, RASGRP3, RNF115, MYOM2, ENPP4, CALCOCO2, GSAP, YAF2, PCDHGA3, GFOD1, MYPN, KANK2, COBL, B3GALT2, ZBTB20, SIDT1, PDLIM5, LGALS8, EIF4E3, CFLAR, CPEB4, PXDNL, ACADSB,
IDH3A, LRRC2, NEBL, IQSEC1, MTMR9, PDE4DIP, PALLD, TMLHE, AFG1L, LRIG1, ABCA5, RCAN2, RP11-849F2.7, LMOD3, HSDL2, RIC8B, XK, VPS8, PAG1, PPP1R12B, DPY19L2, MRPS30, EZH1, ADAM23, PGM5,
DPY19L2P1, CUL4A, KIF21A, RALGAPA1, PPTC7, SYNPO2, SPG11, TATDN2P3, RCOR3, PDP1, SLAIN2, PALMD, ZNF780B, SORBS2, SLC2A12, GOLGA4, DENND1B, EXOG, DYRK1A, MTR, KALRN, CD36, SLC1A2, PCGF5, BRD10,
PTPDC1, LPL, GRM1, HOMER1, ARFGEF2, AFF1, HERC3, KRABD2, HIPK3, SPHKAP, MFN1, SGCB, PARM1, CAVIN4, KLHL3, DOCK3, PURA, OBSCN, MPP3, ASB8, WDR31, NIPSNAP2, ZFP3, PATJ, TRIM69,
EGLN1, CYP4V2, TMEM170B, ATP2A2, RMDN1, MPDZ, RAB9B, RHOQ, CSGALNACT1, DNHD1, ARHGEF12, ME2, OGDH, NXPE3, KLHL36, CS, KAT2B, MINDY2, HADHA, AC092641.2, MFSD6, AMIGO1, BCL2L13, PLCXD3, PCDHGA6
